PE(22:5(4Z,7Z,10Z,13Z,16Z)/18:4(6Z,9Z,12Z,15Z))
Homo sapiens, Harmonizome dataset HMDB Metabolites of Enzymes

Link: http://www.hmdb.ca/metabolites/HMDB09624
Set type: metabolite
Association: protein-metabolite associations by manual literature curation
Measurement: association by literature curation

Genes (42):
- PLA2G1B (phospholipase A2 group IB)
- NAPEPLD (N-acyl phosphatidylethanolamine phospholipase D)
- PLA2G5 (phospholipase A2 group V)
- CEPT1 (choline/ethanolamine phosphotransferase 1)
- PLA2G6 (phospholipase A2 group VI)
- PLD4 (phospholipase D family member 4)
- PLSCR2 (phospholipid scramblase 2)
- PLA2G3 (phospholipase A2 group III)
- ATP8B3 (ATPase phospholipid transporting 8B3)
- ATP9A (ATPase phospholipid transporting 9A)
- ATP8A2 (ATPase phospholipid transporting 8A2)
- ABHD4 (abhydrolase domain containing 4, N-acyl phospholipase B)
- PEBP4 (phosphatidylethanolamine binding protein 4)
- ATP11C (ATPase phospholipid transporting 11C (ATP11C blood group))
- PLSCR5 (phospholipid scramblase family member 5)
- PLTP (phospholipid transfer protein)
- ATP11B (ATPase phospholipid transporting 11B (putative))
- PLA2G2D (phospholipase A2 group IID)
- ATP10B (ATPase phospholipid transporting 10B (putative))
- PLA2G2E (phospholipase A2 group IIE)
- PLD1 (phospholipase D1)
- PLSCR4 (phospholipid scramblase 4)
- PISD (phosphatidylserine decarboxylase)
- PLA2G12B (phospholipase A2 group XIIB)
- ATP8B1 (ATPase phospholipid transporting 8B1)
- ATP8B2 (ATPase phospholipid transporting 8B2)
- PLD2 (phospholipase D2)
- ATP11A (ATPase phospholipid transporting 11A)
- PLA2G2F (phospholipase A2 group IIF)
- ATP10A (ATPase phospholipid transporting 10A (putative))
- PLSCR1 (phospholipid scramblase 1)
- ATP8B4 (ATPase phospholipid transporting 8B4 (putative))
- PEBP1 (phosphatidylethanolamine binding protein 1)
- PLD3 (phospholipase D family member 3)
- PEMT (phosphatidylethanolamine N-methyltransferase)
- PLA2G4B (phospholipase A2 group IVB)
- ATP8A1 (ATPase phospholipid transporting 8A1)
- PLSCR3 (phospholipid scramblase 3)
- SELENOI (selenoprotein I)
- PLA2G4A (phospholipase A2 group IVA)
- PLA2G10 (phospholipase A2 group X)
- ATP10D (ATPase phospholipid transporting 10D (putative))
